Organism: Homo sapiens
Source: Harmonizome dataset HMDB Metabolites of Enzymes
Set type: metabolite
Association: protein-metabolite associations by manual literature curation
Measurement: association by literature curation

Genes (7):
- BCL2 (BCL2 apoptosis regulator)
- CYP3A4 (cytochrome P450 family 3 subfamily A member 4)
- CYP3A5 (cytochrome P450 family 3 subfamily A member 5)
- TUBB1 (tubulin beta 1 class VI)
- ABCB1 (ATP binding cassette subfamily B member 1)
- CYP3A7 (cytochrome P450 family 3 subfamily A member 7)
- CYP1B1 (cytochrome P450 family 1 subfamily B member 1)

Set: Docetaxel
Link: http://www.hmdb.ca/metabolites/HMDB15378
